determination of ventral identity (GO:0048264)
Mus musculus, miEAA, GO Annotations indirect mature

microRNAs (13):
mmu-miR-129-1-3p, mmu-miR-129-2-3p, mmu-miR-1896, mmu-miR-290a-5p, mmu-miR-292a-5p, mmu-miR-3064-5p, mmu-miR-3085-3p, mmu-miR-3099-3p, mmu-miR-3110-5p, mmu-miR-335-3p, mmu-miR-3470b, mmu-miR-5125, mmu-miR-681
